Organism: Bos taurus
Source: Gene Ontology annotations
Aspect: biological process
Evidence codes: IDA direct assay

Genes annotated directly (1):
- GNAT1 (G protein subunit alpha transducin 1): involved in, IDA PMID:2538446

GO term: negative regulation of cyclic-nucleotide phosphodiesterase activity
Any process that stops or reduces the rate of cyclic nucleotide phosphodiesterase activity, the catalysis of the reaction: nucleotide 3',5'-cyclic phosphate + H2O = nucleotide 5'-phosphate.
Identifier: GO:0051344
Synonyms: 3',5' cyclic nucleotide phosphodiesterase inhibitor; down regulation of cyclic nucleotide phosphodiesterase activity; down-regulation of cyclic nucleotide phosphodiesterase activity; downregulation of cyclic nucleotide phosphodiesterase activity; negative regulation of 3',5' cyclic nucleotide phosphodiesterase activity; negative regulation of cyclic nucleotide phosphodiesterase activity
Parent terms: is a negative regulation of hydrolase activity
